# oocyte/zygote/embryo maturation arrest 22

Organism: Homo sapiens
Source: Rat Genome Database disease ontology annotations
Evidence codes: IAGP association of genotype and phenotype

An oocyte/zygote/embryo maturation arrest that is characterized by female infertility due to oocyte maturation arrest, primarily at the germinal vesicle or metaphase I stages and that has material basis in homozygous or compound heterozygous mutation in the PABPC1L gene on chromosome 20q13.12.

Genes annotated directly (1):
- PABPC1L (poly(A) binding protein cytoplasmic 1 like): IAGP from ClinVar; IAGP from OMIM

Identifier: DOID:0061324
Synonyms: OZEMA22
Parent terms: is a autosomal recessive disease; is a oocyte/zygote/embryo maturation arrest; is a Female Infertility
